Gene set: lymphohistiocytoid mesothelioma
Species: Homo sapiens
Database: Harmonizome dataset DISEASES Text-mining Gene-Disease Association Evidence Scores
Set type: disease
Association: gene-disease associations from automated text-mining of biomedical literature
Measurement: association by text-mining

Genes (7):
- CALB2 (calbindin 2)
- CD86 (CD86 molecule)
- EPCAM (epithelial cell adhesion molecule)
- PTGER4 (prostaglandin E receptor 4)
- THBD (thrombomodulin)
- CD68 (CD68 molecule)
- PTPRC (protein tyrosine phosphatase receptor type C)
